microRNA: hsa-miR-545-5p
Species: Homo sapiens
Database: ENCORI (starBase), predicted sites supported by Argonaute CLIP-seq

Targets (727):
ABAT, ABHD17C, ABITRAM, ABT1, AC008695.1, AC012213.5, AC026954.2, AC027644.4, AC073508.2, AC244197.3, ACBD3, ACSL3, ACTN1, ACVR1, ACVR1B, ACVR2A, ADAM23, ADGRL2, ADORA2B, AFF1, AGO1, AHNAK, AJUBA, AK2, AKAP11,
AKIRIN1, AL139353.1, AMMECR1, ANKFY1, ANKIB1, ANKRA2, ANKRD12, ANKS1A, ANLN, ANP32A, ANTXR1, AP1G1, APBB2, APC, API5, ARF3, ARFGEF1, ARHGAP12, ARHGAP23, ARHGEF12, ARID1B, ARID2, ARID4A, ARID4B, ARL1,
ARL8B, ARMC1, ARMC8, ARMCX2, ARRDC3, ARSK, ASAH2, ASAH2B, ATF2, ATG12, ATG4C, ATL2, ATM, ATP11B, ATP11C, ATP1B1, ATP2C1, ATP5MC3, ATP6V1C1, B3GALNT1, BACH1, BAMBI, BAP1, BAZ2B, BBX,
BCL11B, BCL2, BEX3, BIRC6, BMI1, BMPR2, BNIP3L, BRCA1, BRD3, BRWD3, BTBD7, BTN3A1, C11orf58, C14orf132, C18orf32, C19orf12, C1orf198, C5orf24, CACNA1D, CACNA2D1, CACNB4, CADM2, CALM1, CAMSAP2, CAPZA1,
CASP2, CASP3, CAV1, CBL, CBX5, CCDC32, CCDC71L, CCNB1, CCND2, CCNG2, CCNT1, CCNT2, CCNY, CCZ1, CCZ1B, CD164, CDC27, CDC73, CDK6, CDKL2, CDS1, CDV3, CELF2, CEP350, CFAP97,
CFL2, CHD6, CHD9, CHML, CHORDC1, CIP2A, CKAP4, CKS2, CLASP2, CLCN3, CLNS1A, CMTM6, CNKSR2, CNNM4, CNOT6L, CNOT8, COX11, COX20, COX4I1, CPEB2, CPEB4, CPSF6, CREBZF, CSDE1, CSNK1G3,
CSNK2A1, CSRP3, CTDSPL2, CTSB, CTSL, CTSS, CTTNBP2NL, CUL4B, CUX1, DBF4, DCAF17, DCLK1, DCP2, DCUN1D3, DCUN1D4, DDIT4, DDX3X, DDX5, DDX6, DECR2, DEK, DENND4C, DENND6A, DHX33, DHX40,
DIMT1, DIPK2A, DLAT, DLG1, DLGAP1, DMD, DNAJB4, DNAJC5, DOCK4, DPY19L3, DPY19L4, DR1, DSG2, DST, DYRK2, ECI2, EDEM3, EEIG2, EIF4A2, ELK3, EML4, ENAH, ENOPH1, ENTPD4, EOGT,
EP300, EPM2AIP1, EPS15, ERI1, ERI2, ERLIN2, ERMP1, ERO1A, ETS2, EVI5, EXOC5, EXTL2, EYA4, FAABTP, FAF2, FAM135A, FAM168A, FAM171B, FAM217B, FAM89A, FASN, FASTKD5, FAT1, FEM1C, FERMT2,
FHIP2A, FKBP14, FNBP1L, FOS, FOXD1, FOXJ3, FOXO3, FOXP2, FRK, FRS2, FSTL1, FUBP3, FZD5, G3BP1, G3BP2, GABRA4, GATA3, GATA6, GCLC, GFM1, GJB1, GLUL, GMFB, GMPS, GNA13,
GNAQ, GNG12, GPALPP1, GPCPD1, GPM6B, GPR180, GRHL2, GRIA1, GRPEL2, GSK3B, GSPT1, GSPT2, GTF2H1, GXYLT1, HACD3, HAUS5, HDGFL3, HEATR5A, HELZ, HINT3, HIPK1, HIPK2, HIPK3, HMGA2, HMGN3,
HNRNPAB, HNRNPUL1, HOXB8, HSPA5, HSPA9, HSPD1, IDE, IDS, IFFO2, IGF2R, IGFBP4, IKZF2, IL1RAP, INA, IPO5, IREB2, IRF4, IRS2, ITGA6, ITGAV, ITGB1, ITGB1BP1, ITM2C, ITPRID2, JADE2,
JMJD1C, JRKL, KBTBD6, KCTD16, KDM5A, KHDRBS1, KIAA0040, KIDINS220, KIF2A, KITLG, KLF12, KLHL15, KLHL23, KLHL4, KLHL7, KLHL8, KMT2A, KMT2C, KPNA1, KPNA3, KRAS, KRR1, KRT10, LARP4, LATS2,
LCP1, LDB2, LIMA1, LIMCH1, LMBRD2, LMTK2, LONP2, LPCAT2, LPGAT1, LPP, LRIF1, LRP2, LRRC8B, LRRFIP1, LSS, LYPLAL1, MAGI2, MAN1A2, MANEA, MAP1B, MAP3K1, MAP3K21, MAP7, MAPK6, MARCHF1,
MARCKSL1, MARVELD2, MATR3, MBNL1, MBNL2, MBNL3, MBTPS2, MCL1, MED13L, MED14, MED4, MEF2A, MEF2C, MET, METTL9, MEX3B, MEX3D, MGA, MGRN1, MIB1, MMD, MMP16, MOB1B, MOCS2, MON2,
MORC3, MPZL1, MPZL2, MTAP, MTDH, MTFR1, MTMR9, MTPN, MYEF2, MYLIP, MYO5A, MYO9A, MYSM1, NAPG, NBEAL1, NBN, NDC1, NDEL1, NDUFA12, NDUFA5, NDUFB6, NECTIN2, NEK4, NETO2, NEURL4,
NFIA, NFIB, NFIC, NKRF, NKTR, NOVA1, NPAS3, NPPA, NPY1R, NRAS, NRCAM, NRP2, NSD1, NT5C3A, NUAK1, NUDT4, NUFIP2, NUMB, NUP54, NUS1, OGT, OMG, OPN3, OTUD1, OTUD4,
PABPC1, PAIP2, PALS2, PANK1, PANK3, PAQR8, PARD3B, PAWR, PAX6, PBRM1, PBX3, PCDH11X, PCDH11Y, PCDH18, PCGF3, PCGF5, PCNP, PDCD6IP, PDCL, PDE10A, PDS5B, PDZD8, PGM2L1, PGR, PHACTR2,
PHACTR3, PHAX, PHC3, PHF3, PHF6, PHIP, PHTF2, PIP4K2A, PKIA, PKN2, PLAGL2, PLEKHA1, PNPLA8, PODXL, POGK, POMP, POU2F1, PPARG, PPAT, PPP1CC, PPP2R2A, PPP3CB, PPP6C, PPTC7, PRDM1,
PRKAA1, PRKAA2, PRKAR1A, PRKCE, PRKX, PRLR, PRPF40A, PRRC1, PSIP1, PTAR1, PTCD3, PTCH1, PTGES3, PTPN13, PTPN21, PTPRG, PUM1, PURB, QKI, RAB11FIP1, RAB14, RAB22A, RAB27B, RAB31, RABGEF1,
RAD23B, RAP1A, RAP2A, RAP2C, RAPGEF6, RARB, RBBP6, RBM12B, RBM33, RBMS2, RC3H2, RCAN1, RDH14, REEP3, REEP5, REPS2, RETREG1, REV1, REV3L, RIF1, RNF111, RNF139, RNF217, RNFT1, ROCK1,
ROCK2, RORA, RPAP1, RPL17-C18orf32, RRM1, RRM2B, RTN4, RUBCN, RYBP, SACM1L, SC5D, SDC4, SDCBP, SDE2, SEC62, SEC63, SECISBP2L, SELENOI, SEMA3C, SEMA3D, SENP1, SEPHS2, SEPTIN10, SEPTIN7, SERBP1,
SERINC1, SERP1, SESN3, SETD2, SFPQ, SFXN1, SGPP1, SHANK2, SHLD3, SIAE, SIKE1, SIRT1, SIX4, SKIDA1, SKIL, SLAIN2, SLC11A2, SLC12A2, SLC25A12, SLC25A3, SLC25A32, SLC30A7, SLC30A9, SLC35A3, SLC4A7,
SLC5A3, SLC6A15, SLC7A11, SLC9A6, SLF1, SMARCE1, SMIM8, SNAP91, SOS1, SOX2, SOX6, SPAG9, SPOPL, SPTSSA, SREK1, SRPK2, SSH2, SSR3, STAG2, STAT1, STC2, STEAP4, STIM2, STRADB, STRN3,
STT3B, STX12, STX16, SYT1, TADA1, TARDBP, TBC1D5, TBX5, TCAIM, TCF4, TCP11L1, TENM3, TENT4B, TET3, THUMPD1, TIMM8A, TIPARP, TIPIN, TLK1, TLL1, TM9SF3, TMCC1, TMED9, TMEM106B, TMEM161B,
TMEM181, TMEM267, TMEM33, TMEM38B, TMEM47, TMEM65, TMF1, TNPO1, TOB1, TPBG, TPP2, TRAPPC13, TRAPPC8, TRIM2, TRIR, TSPAN12, TSPAN3, TUBA1A, TUBGCP4, UACA, UBA52, UBE2B, UBE2D1, UBE2E2, UBE2G1,
UBE2K, UBE2N, UBE2W, UBR1, UBR3, UEVLD, UGT8, UHMK1, USF3, USP1, USP15, USP24, USP34, USP37, USP38, USP9X, UXS1, VAMP3, VANGL1, VEZF1, VEZT, VGLL4, VMA21, VPS13B, VPS36,
VTA1, WASHC4, WDR26, WDR45B, WDR47, WEE1, WIPF2, WLS, WNK1, WSB1, XRN1, YBX3, YIPF5, YLPM1, YOD1, YWHAE, YWHAG, ZBED3, ZBTB34, ZBTB39, ZC3H13, ZCCHC10, ZCCHC2, ZDHHC21, ZFHX3,
ZFHX4, ZFR, ZHX1, ZMYM4, ZMYND11, ZNF107, ZNF141, ZNF146, ZNF148, ZNF207, ZNF24, ZNF253, ZNF430, ZNF451, ZNF493, ZNF516, ZNF559, ZNF561, ZNF638, ZNF644, ZNF678, ZNF770, ZNF780B, ZNF804A, ZNF805,
ZNF827, ZSCAN25
